Organism: Homo sapiens
Source: Harmonizome dataset GO Molecular Function Annotations 2023
Set type: molecular function
Association: gene-molecular function associations from curated gene annotations
Measurement: association by literature curation

Genes (7):
- MRM1 (mitochondrial rRNA methyltransferase 1)
- FBL (fibrillarin rRNA 2'-O-methyltransferase)
- FBLL1 (fibrillarin like rRNA 2'-O-methyltransferase 1)
- EMG1 (EMG1 N1-specific pseudouridine methyltransferase)
- BUD23 (BUD23 rRNA methyltransferase and ribosome maturation factor)
- TRMT61B (tRNA methyltransferase 61B)
- FTSJ3 (FtsJ RNA 2'-O-methyltransferase 3)

Set: rRNA methyltransferase activity
Catalysis of the transfer of a methyl group from S-adenosyl-L-methionine to a nucleoside residue in an rRNA molecule. (Gene Ontology, GO_0008649)
Link: http://amigo.geneontology.org/amigo/term/GO:0008649
